Organism: Homo sapiens
Source: Harmonizome dataset GO Biological Process Annotations 2025
Set type: biological process
Association: gene-biological process associations from curated gene annotations
Measurement: association by literature curation

Genes (10):
- SLC22A9 (solute carrier family 22 member 9)
- FFAR4 (free fatty acid receptor 4)
- SERPINA7 (serpin family A member 7)
- CRYM (crystallin mu)
- SLC3A2 (solute carrier family 3 member 2)
- SLCO1C1 (solute carrier organic anion transporter family member 1C1)
- SLC7A5 (solute carrier family 7 member 5)
- SLC16A10 (solute carrier family 16 member 10)
- SLC16A2 (solute carrier family 16 member 2)
- SLC7A8 (solute carrier family 7 member 8)

Set: hormone transport
The directed movement of hormones into, out of or within a cell, or between cells, by means of some agent such as a transporter or pore. (Gene Ontology, GO_0009914)
Link: http://amigo.geneontology.org/amigo/term/GO:0009914
